GO term: S-adenosylmethionine metabolic process
Species: Danio rerio
Database: Gene Ontology annotations
Description: The chemical reactions and pathways involving S-adenosylmethionine, S-(5'-adenosyl)-L-methionine, an important intermediate in one-carbon metabolism.
Identifier: GO:0046500
Synonyms: S-adenosyl methionine metabolic process; S-adenosyl methionine metabolism; S-adenosylmethionine metabolism; SAM metabolic process
Parent terms: is a sulfur compound metabolic process
Child terms with annotated genes: S-adenosylmethionine biosynthetic process (2); L-methionine cycle (6)
Aspect: biological process
Evidence codes: IEA electronic annotation

Genes annotated directly: involved in, IEA (7):
- pnmt (phenylethanolamine N-methyltransferase)
- kmt5ab (lysine methyltransferase 5Ab)
- zgc:64002 (zgc:64002)
- trmt10a (tRNA methyltransferase 10A)
- dot1l (DOT1 like histone lysine methyltransferase)
- suv39h1b (SUV39H1 histone lysine methyltransferase b)
- trmt10c (tRNA methyltransferase 10C, mitochondrial RNase P subunit)

Further genes annotated to more specific terms (8):
- adi1 (acireductone dioxygenase 1)
- ahcy (adenosylhomocysteinase)
- apip (APAF1 interacting protein)
- enoph1 (enolase-phosphatase 1)
- mat2b (methionine adenosyltransferase 2 non-catalytic beta subunit methionine)
- mettl16 (methyltransferase 16, N6-methyladenosine)
- mri1 (methylthioribose-1-phosphate isomerase 1)
- mtap (methylthioadenosine phosphorylase)
